TG(18:1(9Z)/20:3(5Z,8Z,11Z)/18:4(6Z,9Z,12Z,15Z))
Homo sapiens, Harmonizome dataset HMDB Metabolites of Enzymes

Link: http://www.hmdb.ca/metabolites/HMDB49955
Set type: metabolite
Association: protein-metabolite associations by manual literature curation
Measurement: association by literature curation

Genes (34):
- APOC3 (apolipoprotein C3)
- LIPE (lipase E, hormone sensitive type)
- DGAT1 (diacylglycerol O-acyltransferase 1)
- MGLL (monoglyceride lipase)
- APOB (apolipoprotein B)
- P4HB (prolyl 4-hydroxylase subunit beta)
- PNPLA4 (patatin like domain 4, phospholipase and triacylglycerol lipase)
- LIPG (lipase G, endothelial type)
- PLB1 (phospholipase B1)
- PNLIPRP2 (pancreatic lipase related protein 2 (gene/pseudogene))
- MOGAT3 (monoacylglycerol O-acyltransferase 3)
- SLC27A1 (solute carrier family 27 member 1)
- CES1 (carboxylesterase 1)
- CETP (cholesteryl ester transfer protein)
- APOA1 (apolipoprotein A1)
- DGAT2 (diacylglycerol O-acyltransferase 2)
- CEL (carboxyl ester lipase)
- APOE (apolipoprotein E)
- PNLIPRP1 (pancreatic lipase related protein 1)
- LPL (lipoprotein lipase)
- MTTP (microsomal triglyceride transfer protein)
- APOA5 (apolipoprotein A5)
- LIPC (lipase C, hepatic type)
- MOGAT2 (monoacylglycerol O-acyltransferase 2)
- CPT2 (carnitine palmitoyltransferase 2)
- MOGAT1 (monoacylglycerol O-acyltransferase 1)
- LIPA (lipase A, lysosomal acid type)
- CPT1B (carnitine palmitoyltransferase 1B)
- PNLIP (pancreatic lipase)
- CD36 (CD36 molecule (CD36 blood group))
- LIPF (lipase F, gastric type)
- CPT1A (carnitine palmitoyltransferase 1A)
- APOA4 (apolipoprotein A4)
- PNPLA3 (patatin like domain 3, 1-acylglycerol-3-phosphate O-acyltransferase)
